Organism: Mus musculus
Source: miEAA, GO Annotations indirect mature

microRNAs (6):
mmu-miR-129-5p mmu-miR-149-5p mmu-miR-1903 mmu-miR-19b-3p mmu-miR-223-3p mmu-miR-9-5p

microRNA set: serine-type peptidase activity (GO:0008236)
